Disease: Fetal Death
Species: Mus musculus
Database: Rat Genome Database disease ontology annotations
Description: Death of the developing young in utero. BIRTH of a dead FETUS is STILLBIRTH.
Identifier: DOID:9001916
Synonyms: Fetal Demise; Fetal Mummification
Parent terms: is a Death; is a Pregnancy Complications
Child terms with annotated genes: Fetal Resorption (2); Stillbirth (4)
Evidence codes: IGI genetic interaction; IMP mutant phenotype; ISO sequence orthology

Genes annotated directly (12):
- Ace (angiotensin I converting enzyme): ISO PMID:11085286
- Tfpi (tissue factor pathway inhibitor): IMP PMID:9242522
- Rdh10 (retinol dehydrogenase 10 (all-trans)): ISO from CTD PMID:27793605
- Oxt (oxytocin): ISO from CTD PMID:5067144
- Nfe2l2 (nuclear factor, erythroid derived 2, like 2): ISO from CTD PMID:29255069
- Grhl3 (grainyhead like transcription factor 3): ISO from CTD PMID:6635991
- Tnfrsf1b (tumor necrosis factor receptor superfamily, member 1b): ISO PMID:21187445
- Pdgfra (platelet derived growth factor receptor, alpha polypeptide): ISO from CTD PMID:11023856
- Atr (ataxia telangiectasia and Rad3 related): IGI PMID:15282542
- Hspd1 (heat shock protein 1 (chaperonin)): IMP PMID:20393889
- Ahsp (alpha hemoglobin stabilizing protein): ISO PMID:18347943
- Lpar1 (lysophosphatidic acid receptor 1): ISO from CTD PMID:11087877

Shown not to apply (1):
- F5 (coagulation factor V): no association, ISO PMID:14706682

Further genes annotated to more specific terms (5):
Apoh, Cdk8, Col1a2, Prl, Rit1
